Organism: Homo sapiens
Source: Enrichr library Rummagene signatures
Set type: gene sets mined from supplementary tables of open-access papers
Resource: https://rummagene.com/

Labelled down (127):
- IL4R (interleukin 4 receptor)
- NES (nestin)
- SFRP1 (secreted frizzled related protein 1)
- IFIT3 (interferon induced protein with tetratricopeptide repeats 3)
- RAC2 (Rac family small GTPase 2)
- CDCA7L (cell division cycle associated 7 like)
- CLU (clusterin)
- FOXP1 (forkhead box P1)
- OSR2 (odd-skipped related transciption factor 2)
- VEGFC (vascular endothelial growth factor C)
- DDR1 (discoidin domain receptor tyrosine kinase 1)
- NFKBIA (NFKB inhibitor alpha)
- NUAK1 (NUAK family kinase 1)
- CSF3 (colony stimulating factor 3)
- GPNMB (glycoprotein nmb)
- DPP4 (dipeptidyl peptidase 4)
- EGR1 (early growth response 1)
- TNFRSF21 (TNF receptor superfamily member 21)
- IGFBP5 (insulin like growth factor binding protein 5)
- IFI30 (IFI30 lysosomal thiol reductase)
- CXCL2 (C-X-C motif chemokine ligand 2)
- APOD (apolipoprotein D)
- DHCR24 (24-dehydrocholesterol reductase)
- KIT (KIT proto-oncogene, receptor tyrosine kinase)
- UCHL1 (ubiquitin C-terminal hydrolase L1)
- ZMIZ1 (zinc finger MIZ-type containing 1)
- HMOX1 (heme oxygenase 1)
- FAP (fibroblast activation protein alpha)
- AQP1 (aquaporin 1 (Colton blood group))
- EPS8 (EGFR pathway substrate 8, signaling adaptor)
- DPT (dermatopontin)
- TGM2 (transglutaminase 2)
- KIF20B (kinesin family member 20B)
- GNG5 (G protein subunit gamma 5)
- SERPINB7 (serpin family B member 7)
- WNT5A (Wnt family member 5A)
- CCL2 (C-C motif chemokine ligand 2)
- HOXB4 (homeobox B4)
- ITGA2 (integrin subunit alpha 2)
- PTPRN (protein tyrosine phosphatase receptor type N)
- PDGFD (platelet derived growth factor D)
- SLIT3 (slit guidance ligand 3)
- BMP2 (bone morphogenetic protein 2)
- MET (MET proto-oncogene, receptor tyrosine kinase)
- IFITM3 (interferon induced transmembrane protein 3)
- IL24 (interleukin 24)
- TWIST1 (twist family bHLH transcription factor 1)
- IGFBP2 (insulin like growth factor binding protein 2)
- ERRFI1 (ERBB receptor feedback inhibitor 1)
- MMP12 (matrix metallopeptidase 12)
- CYP1B1 (cytochrome P450 family 1 subfamily B member 1)
- AKR1C1 (aldo-keto reductase family 1 member C1)
- RPS6KA2 (ribosomal protein S6 kinase A2)
- ZNF503 (zinc finger protein 503)
- ANGPT1 (angiopoietin 1)
- IFITM1 (interferon induced transmembrane protein 1)
- SEMA5A (semaphorin 5A)
- NRP2 (neuropilin 2)
- PODN (podocan)
- ACE (angiotensin I converting enzyme)
- GNG2 (G protein subunit gamma 2)
- ACVR2A (activin A receptor type 2A)
- ID2 (inhibitor of DNA binding 2)
- AKR1B1 (aldo-keto reductase family 1 member B)
- AKR1C4 (aldo-keto reductase family 1 member C4)
- CSPG4 (chondroitin sulfate proteoglycan 4)
- TBX3 (T-box transcription factor 3)
- UHRF1 (ubiquitin like with PHD and ring finger domains 1)
- PTGES (prostaglandin E synthase)
- E2F1 (E2F transcription factor 1)
- PRDM1 (PR/SET domain 1)
- EDN1 (endothelin 1)
- PLK1 (polo like kinase 1)
- RUNX3 (RUNX family transcription factor 3)
- CCN2 (cellular communication network factor 2)
- PTGER2 (prostaglandin E receptor 2)
- TTK (TTK protein kinase)
- CXCL3 (C-X-C motif chemokine ligand 3)
- NTN1 (netrin 1)
- GSDME (gasdermin E)
- MMP14 (matrix metallopeptidase 14)
- COL8A2 (collagen type VIII alpha 2 chain)
- CRLF1 (cytokine receptor like factor 1)
- KCNK2 (potassium two pore domain channel subfamily K member 2)
- CDC6 (cell division cycle 6)
- SOX4 (SRY-box transcription factor 4)
- IL1B (interleukin 1 beta)
- SAT1 (spermidine/spermine N1-acetyltransferase 1)
- SKAP2 (src kinase associated phosphoprotein 2)
- WNT16 (Wnt family member 16)
- CENPF (centromere protein F)
- NRG1 (neuregulin 1)
- SOD2 (superoxide dismutase 2)
- CCNB1 (cyclin B1)
- AKR1C3 (aldo-keto reductase family 1 member C3)
- SATB1 (SATB homeobox 1)
- NOTCH3 (notch receptor 3)
- CXCL1 (C-X-C motif chemokine ligand 1)
- ID1 (inhibitor of DNA binding 1)
- DLGAP5 (DLG associated protein 5)
- CXCL6 (C-X-C motif chemokine ligand 6)
- MIF (macrophage migration inhibitory factor)
- MAGED1 (MAGE family member D1)
- STX3 (syntaxin 3)
- PDGFRB (platelet derived growth factor receptor beta)
- RGCC (regulator of cell cycle)
- ECM1 (extracellular matrix protein 1)
- EMP1 (epithelial membrane protein 1)
- BST2 (bone marrow stromal cell antigen 2)
- ACVRL1 (activin A receptor like type 1)
- THBS4 (thrombospondin 4)
- CXCL5 (C-X-C motif chemokine ligand 5)
- NAMPT (nicotinamide phosphoribosyltransferase)
- GNG5B (G protein subunit gamma 5B)
- CKS2 (CDC28 protein kinase regulatory subunit 2)
- AKR1C2 (aldo-keto reductase family 1 member C2)
- EFNB1 (ephrin B1)
- KIF14 (kinesin family member 14)
- CYBA (cytochrome b-245 alpha chain)
- ASPM (assembly factor for spindle microtubules)
- IL7R (interleukin 7 receptor)
- PTN (pleiotrophin)
- SERPINF1 (serpin family F member 1)
- PLXNB3 (plexin B3)
- NFIB (nuclear factor I B)
- MARCKSL1 (MARCKS like 1)
- ETV5 (ETS variant transcription factor 5)

Gene list: PMC5731705-pone.0189664.s004.xlsx-DN Vs control-GO 0008283
Study: PMC5731705
